Gene set: SNU-423
Species: Homo sapiens
Database: Harmonizome dataset COSMIC Cell Line Gene CNV Profiles
Set type: cell line
Association: gene-cell line associations by copy number variation of gene across cell lines
Measurement: copy number variation by microarray

High copy number (17):
- LINC00474 (long independently transcribed non-coding RNA 474)
- CISD1 (CDGSH iron sulfur domain 1)
- UBE2D1 (ubiquitin conjugating enzyme E2 D1)
- BICC1 (BicC family RNA binding protein 1)
- PAPPA (pappalysin 1)
- TFAM (transcription factor A, mitochondrial)
- FAM133CP (family with sequence similarity 133 member C, pseudogene)
- PHYHIPL (phytanoyl-CoA 2-hydroxylase interacting protein like)
- FAM13C (family with sequence similarity 13 member C)
- SLC16A9 (solute carrier family 16 member 9)
- CCDC6 (coiled-coil domain containing 6)
- LINC01553 (long independently transcribed non-coding RNA 1553)
- MRLN (myoregulin)
- ANK3 (ankyrin 3)
- MIR3924 (microRNA 3924)
- IPMK (inositol polyphosphate multikinase)
- ZWINT (ZW10 interacting kinetochore protein)
